PKIA
Homo sapiens, miEAA, NPInter mature

microRNAs (158):
hsa-miR-449a, hsa-miR-381-3p, hsa-miR-18a-3p, hsa-miR-654-3p, hsa-miR-520d-3p, hsa-miR-7-1-3p, hsa-miR-323b-3p, hsa-miR-218-2-3p, hsa-miR-4307, hsa-miR-1293, hsa-miR-548c-3p, hsa-miR-4303, hsa-miR-4257, hsa-miR-514a-3p, hsa-miR-9-3p, hsa-miR-556-3p, hsa-miR-548u, hsa-miR-200c-3p, hsa-miR-938, hsa-miR-3681-3p, hsa-miR-302a-3p, hsa-miR-1184, hsa-miR-1299, hsa-miR-3198, hsa-miR-4458,
hsa-miR-520c-3p, hsa-miR-23c, hsa-miR-4309, hsa-miR-1249-3p, hsa-miR-513a-3p, hsa-miR-3166, hsa-miR-512-3p, hsa-miR-1262, hsa-miR-499a-3p, hsa-miR-1233-3p, hsa-miR-576-3p, hsa-miR-361-3p, hsa-miR-3153, hsa-miR-764, hsa-miR-4280, hsa-miR-103a-2-5p, hsa-miR-3123, hsa-miR-1825, hsa-miR-300, hsa-miR-7-2-3p, hsa-miR-340-3p, hsa-miR-4326, hsa-miR-373-3p, hsa-miR-128-3p, hsa-miR-129-2-3p,
hsa-miR-98-5p, hsa-miR-34a-3p, hsa-miR-152-3p, hsa-miR-582-3p, hsa-miR-490-3p, hsa-miR-4252, hsa-miR-580-3p, hsa-miR-181a-2-3p, hsa-miR-520e-3p, hsa-miR-23a-3p, hsa-miR-3179, hsa-miR-548x-3p, hsa-miR-627-5p, hsa-miR-888-3p, hsa-miR-29b-1-5p, hsa-miR-431-3p, hsa-miR-346, hsa-miR-493-3p, hsa-miR-338-3p, hsa-miR-383-5p, hsa-miR-3161, hsa-miR-4256, hsa-miR-520a-3p, hsa-miR-3145-3p, hsa-miR-1289,
hsa-miR-140-3p, hsa-miR-320a-3p, hsa-miR-320b, hsa-miR-924, hsa-miR-335-3p, hsa-miR-216a-3p, hsa-miR-3201, hsa-miR-429, hsa-miR-101-3p, hsa-miR-105-3p, hsa-miR-520b-3p, hsa-miR-15a-3p, hsa-miR-106a-3p, hsa-miR-374b-3p, hsa-miR-568, hsa-miR-3134, hsa-miR-892a, hsa-miR-16-1-3p, hsa-miR-3065-3p, hsa-miR-205-3p, hsa-miR-1246, hsa-miR-3163, hsa-miR-1305, hsa-miR-148a-3p, hsa-miR-3074-3p,
hsa-miR-4251, hsa-miR-516b-3p, hsa-miR-449b-3p, hsa-miR-587, hsa-miR-4282, hsa-miR-657, hsa-miR-372-3p, hsa-miR-622, hsa-miR-607, hsa-miR-3154, hsa-miR-3143, hsa-miR-204-5p, hsa-miR-628-3p, hsa-miR-211-5p, hsa-miR-603, hsa-miR-3149, hsa-miR-142-3p, hsa-miR-508-3p, hsa-miR-520f-3p, hsa-miR-922, hsa-miR-514b-3p, hsa-miR-302d-3p, hsa-miR-10a-3p, hsa-miR-4291, hsa-miR-218-1-3p,
hsa-miR-155-3p, hsa-miR-302e, hsa-miR-27b-3p, hsa-miR-200b-3p, hsa-miR-944, hsa-miR-2115-3p, hsa-miR-802, hsa-miR-27a-3p, hsa-miR-448, hsa-miR-148b-3p, hsa-miR-4294, hsa-miR-643, hsa-miR-592, hsa-miR-4500, hsa-miR-374a-3p, hsa-miR-3152-3p, hsa-miR-659-3p, hsa-miR-34c-3p, hsa-miR-486-3p, hsa-miR-23b-3p, hsa-miR-302c-3p, hsa-miR-3120-3p, hsa-miR-590-3p, hsa-miR-1261, hsa-miR-593-3p,
hsa-miR-125a-3p, hsa-miR-2276-3p, hsa-miR-302b-3p, hsa-miR-369-3p, hsa-miR-609, hsa-miR-144-3p, hsa-miR-130a-3p, hsa-miR-129-1-3p
